Perrault syndrome ORPHA:2855
Homo sapiens, Enrichr library Orphanet Augmented 2021

Set type: genes associated with a disease
Resource: http://www.orphadata.org/

Genes (105):
AAAS, AAMP, AHCY, AIFM1, AIMP2, ALDH18A1, APEH, ATAD3A, ATP5F1B, BCS1L, BYSL, C1QBP, CCDC51, CCDC86, CCT3, CCT7, CDC23, CLPP, CSTF2, CYC1, DCTPP1, DNAJC11, DOLK, DOLPP1, DPAGT1,
DPH2, DPP3, EIF3B, EIF3I, EIF5A, ELAC2, ERAL1, FARSA, FASTKD4, FDPS, FH, FTSJ3, GANAB, GSS, GTF2H4, HARS2, HGH1, HSD17B10, HSD17B4, IARS2, IFRD2, IMMT, IMPDH2, INTS14, IPO4,
LARS2, LONP1, LRRC42, MDH2, METTL13, MPDU1, MRPL12, MRPL37, MRPL45, MRPS2, MRPS27, NDUFS2, NOC2L, NPM3, NSDHL, PARS2, PDCD2L, PES1, PHB1, PIGU, PMPCA, POLD2, POLDIP2, PPIL1, PRMT5,
PSMC3, PSMD3, QARS, RCC1L, RRP9, RTCB, SARS2, SHMT2, SLC25A10, SMYD5, SND1, SNRPA, SSRP1, STIP1, STOML2, TACO1, TARBP2, TMEM177, TMX2, TRAP1, TUBG1, TUFM, TWNK, UQCRC1, USP5,
VARS1, VPS25, WDR18, WDR5, XRCC6
